Organism: Homo sapiens
Source: miEAA, NPInter mature

microRNAs (21):
hsa-miR-520c-3p, hsa-miR-624-3p, hsa-miR-302c-3p, hsa-miR-520e-3p, hsa-miR-548u, hsa-miR-372-3p, hsa-miR-145-3p, hsa-miR-302b-3p, hsa-miR-520d-3p, hsa-miR-558, hsa-miR-3156-5p, hsa-miR-374b-3p, hsa-miR-302a-3p, hsa-miR-302d-3p, hsa-miR-302e, hsa-miR-373-3p, hsa-miR-106a-3p, hsa-miR-29c-3p, hsa-miR-520a-3p, hsa-miR-17-3p, hsa-miR-520b-3p

microRNA set: APCS
